Organism: Homo sapiens
Source: Harmonizome dataset GO Biological Process Annotations 2023
Set type: biological process
Association: gene-biological process associations from curated gene annotations
Measurement: association by literature curation

Genes (123):
- ABCA7 (ATP binding cassette subfamily A member 7)
- AKIRIN2 (akirin 2)
- AKT1 (AKT serine/threonine kinase 1)
- APLP2 (amyloid beta precursor like protein 2)
- APPL1 (adaptor protein, phosphotyrosine interacting with PH domain and leucine zipper 1)
- ARL2 (ARF like GTPase 2)
- ARL2BP (ARF like GTPase 2 binding protein)
- BANP (BTG3 associated nuclear protein)
- BBS4 (Bardet-Biedl syndrome 4)
- BCL3 (BCL3 transcription coactivator)
- BMP4 (bone morphogenetic protein 4)
- BMP7 (bone morphogenetic protein 7)
- CALR (calreticulin)
- CHCHD10 (coiled-coil-helix-coiled-coil-helix domain containing 10)
- CNEP1R1 (CTD nuclear envelope phosphatase 1 regulatory subunit 1)
- COL1A1 (collagen type I alpha 1 chain)
- CSE1L (chromosome segregation 1 like)
- CTDNEP1 (CTD nuclear envelope phosphatase 1)
- DVL1 (dishevelled segment polarity protein 1)
- E2F3 (E2F transcription factor 3)
- EIF4ENIF1 (eukaryotic translation initiation factor 4E nuclear import factor 1)
- FAM53A (family with sequence similarity 53 member A)
- FAM53B (family with sequence similarity 53 member B)
- FAM53C (family with sequence similarity 53 member C)
- FYRD1 (FYRN and FYRC domains INO80 complex interactor 1)
- GBP2 (guanylate binding protein 2)
- GCKR (glucokinase regulator)
- HEATR3 (HEAT repeat containing 3)
- HHEX (hematopoietically expressed homeobox)
- HIKESHI (heat shock protein nuclear import factor hikeshi)
- HNRNPU (heterogeneous nuclear ribonucleoprotein U)
- INTS13 (integrator complex subunit 13)
- IPO11 (importin 11)
- IPO13 (importin 13)
- IPO4 (importin 4)
- IPO5 (importin 5)
- IPO7 (importin 7)
- IPO8 (importin 8)
- IPO9 (importin 9)
- KPNA1 (karyopherin subunit alpha 1)
- KPNA2 (karyopherin subunit alpha 2)
- KPNA3 (karyopherin subunit alpha 3)
- KPNA4 (karyopherin subunit alpha 4)
- KPNA5 (karyopherin subunit alpha 5)
- KPNA6 (karyopherin subunit alpha 6)
- KPNA7 (karyopherin subunit alpha 7)
- KPNB1 (karyopherin subunit beta 1)
- LMNA (lamin A/C)
- LMNB1 (lamin B1)
- LMNB2 (lamin B2)
- MDM2 (MDM2 proto-oncogene)
- MMP12 (matrix metallopeptidase 12)
- MORC3 (MORC family CW-type zinc finger 3)
- MSX1 (msh homeobox 1)
- NOL8 (nucleolar protein 8)
- NOP53 (NOP53 ribosome biogenesis factor)
- NPAP1 (nuclear pore associated protein 1)
- NUAK2 (NUAK family kinase 2)
- NUP107 (nucleoporin 107)
- NUP133 (nucleoporin 133)
- NUP153 (nucleoporin 153)
- NUP155 (nucleoporin 155)
- NUP188 (nucleoporin 188)
- NUP214 (nucleoporin 214)
- NUP50 (nucleoporin 50)
- NUP62 (nucleoporin 62)
- NUP85 (nucleoporin 85)
- NUP88 (nucleoporin 88)
- NUP93 (nucleoporin 93)
- NUP98 (nucleoporin 98 and 96 precursor)
- NUTF2 (nuclear transport factor 2)
- NXT1 (nuclear transport factor 2 like export factor 1)
- NXT2 (nuclear transport factor 2 like export factor 2)
- PEX2 (peroxisomal biogenesis factor 2)
- PHB2 (prohibitin 2)
- PIKFYVE (phosphoinositide kinase, FYVE-type zinc finger containing)
- PINX1 (PIN2 (TERF1) interacting telomerase inhibitor 1)
- PLK1 (polo like kinase 1)
- PML (PML nuclear body scaffold)
- POM121 (POM121 transmembrane nucleoporin)
- POM121B (POM121 transmembrane nucleoporin B (pseudogene))
- POM121C (POM121 transmembrane nucleoporin C)
- POM121L2 (POM121 transmembrane nucleoporin like 2)
- PPP1R10 (protein phosphatase 1 regulatory subunit 10)
- PRICKLE1 (prickle planar cell polarity protein 1)
- PTTG1IP (PTTG1 interacting protein)
- RAN (RAN, member RAS oncogene family)
- RANBP17 (RAN binding protein 17)
- RANBP6 (RAN binding protein 6)
- RANGRF (RAN guanine nucleotide release factor)
- RAP1GDS1 (Rap1 GTPase-GDP dissociation stimulator 1)
- RPAIN (RPA interacting protein)
- RPF2 (ribosome production factor 2 homolog)
- RPL11 (ribosomal protein L11)
- RRP7A (ribosomal RNA processing 7 homolog A)
- RRS1 (regulator of ribosome synthesis 1)
- SEC13 (SEC13 homolog, nuclear pore and COPII component)
- SIX1 (SIX homeobox 1)
- SIX4 (SIX homeobox 4)
- SKP1 (S-phase kinase associated protein 1)
- SPRN (shadow of prion protein)
- STAT3 (signal transducer and activator of transcription 3)
- STK3 (serine/threonine kinase 3)
- STK4 (serine/threonine kinase 4)
- SUPT7L (SPT7 like, STAGA complex subunit gamma)
- SYK (spleen associated tyrosine kinase)
- TAF3 (TATA-box binding protein associated factor 3)
- TAF8 (TATA-box binding protein associated factor 8)
- TNPO1 (transportin 1)
- TNPO2 (transportin 2)
- TNPO3 (transportin 3)
- TOPORS (TOP1 binding arginine/serine rich protein, E3 ubiquitin ligase)
- TOR1A (torsin family 1 member A)
- TOR1AIP1 (torsin 1A interacting protein 1)
- TOR1AIP2 (torsin 1A interacting protein 2)
- TOR1B (torsin family 1 member B)
- TPR (translocated promoter region, nuclear basket protein)
- TSC2 (TSC complex subunit 2)
- UTP25 (UTP25 small subunit processome component)
- WRN (WRN RecQ like helicase)
- XPA (XPA, DNA damage recognition and repair factor)
- YWHAE (tyrosine 3-monooxygenase/tryptophan 5-monooxygenase activation protein epsilon)
- ZBTB7A (zinc finger and BTB domain containing 7A)

Gene list: protein localization to nucleus
A process in which a protein is transported to, or maintained in, a location within the nucleus. (Gene Ontology, GO_0034504)
Link: http://amigo.geneontology.org/amigo/term/GO_0034504
